Organism: Homo sapiens
Source: Gene Ontology annotations
Aspect: molecular function
Evidence codes: IBA biological aspect of ancestor; IDA direct assay; IEA electronic annotation; ISS sequence or structural similarity; TAS traceable author statement

Genes annotated directly (2):
- SLC25A47 (solute carrier family 25 member 47): enables, ISS; IEA
- SLC33A1 (solute carrier family 33 member 1): enables, IDA (occurs in endoplasmic reticulum membrane) PMID:20826464; IDA (occurs in endoplasmic reticulum membrane) PMID:24828632; TAS PMID:9096318; TAS; 2 more

GO term: acetyl-CoA transmembrane transporter activity
Enables the transfer of acetyl-CoA from one side of a membrane to the other. Acetyl-CoA is a derivative of coenzyme A in which the sulfhydryl group is acetylated; it is a metabolite derived from several pathways (e.g. glycolysis, fatty acid oxidation, amino-acid catabolism) and is further metabolized by the tricarboxylic acid cycle. It is a key intermediate in lipid and terpenoid biosynthesis.
Identifier: GO:0008521
Parent terms: is a organophosphate ester transmembrane transporter activity; is a nucleobase-containing compound transmembrane transporter activity; is a sulfur compound transmembrane transporter activity
